Fungicide
Homo sapiens, Human Protein Atlas

Genes (14):
DEFA1B, DEFA6, HAMP, DEFA5, S100A12, DEFA4, HTN1, GNLY, DEFA3, HTN3, DEFB136, DEFA1, CHGA, DCD
